GO term: cellular response to gamma radiation
Species: Bos taurus
Database: Gene Ontology annotations
Description: Any process that results in a change in state or activity of a cell (in terms of movement, secretion, enzyme production, gene expression, etc.) as a result of a gamma radiation stimulus. Gamma radiation is a form of electromagnetic radiation (EMR) or light emission of a specific frequency produced from sub-atomic particle interaction, such as electron-positron annihilation and radioactive decay. Gamma rays are generally characterized as EMR having the highest frequency and energy, and also the shortest wavelength, within the electromagnetic radiation spectrum.
Identifier: GO:0071480
Parent terms: is a response to gamma radiation; is a cellular response to ionizing radiation
Aspect: biological process
Evidence codes: IBA biological aspect of ancestor; IEA electronic annotation; ISS sequence or structural similarity

Genes annotated directly (2):
- ATM (ATM serine/threonine kinase): involved in, IBA
- HSF1 (heat shock transcription factor 1): involved in, ISS

Genes annotated directly: involved in, IEA (9):
ATR, HRAS, MAP3K20, MDM2, TMEM109, WRN, XRCC5, XRCC6, YAP1
